Organism: Homo sapiens
Source: LncTarD

Positively regulated targets (2):
- MMP10 (matrix metallopeptidase 10): Esophagus squamous cell carcinoma, cell migration(+);cell invasion(+);chemoresistance(+);ERK1/4 signaling pathway(+); PMID 29763634
- MMP3 (matrix metallopeptidase 3): Esophagus squamous cell carcinoma, cell migration(+);cell invasion(+);chemoresistance(+);ERK1/3 signaling pathway(+); PMID 29763634

Targets, other relation (1):
- BPTF (bromodomain PHD finger transcription factor): Esophagus squamous cell carcinoma, interact with protein, cell migration(+);cell invasion(+);chemoresistance(+);ERK1/2 signaling pathway(+); PMID 29763634

Regulator (lncRNA or gene): LINC01672 (long independently transcribed non-coding RNA 1672)
